microRNA set: positive regulation of astrocyte activation (GO:0061890)
Species: Homo sapiens
Database: miEAA, GO Annotations mature

microRNAs (1):
hsa-miR-142-3p
